Disease: hereditary spastic paraplegia 39
Species: Homo sapiens
Database: Alliance of Genome Resources disease annotations
Description: A hereditary spastic paraplegia that has material basis in mutation in the PNPLA6 gene on chromosome 19p13.
Identifier: DOID:0110790
Synonyms: autosomal recessive spastic paraplegia 39; autosomal recessive spastic paraplegia type 39; NTEMND; NTE-related motor neuron disorder; spastic paraplegia 39; spastic paraplegia due to neuropathy target esterase mutation
Parent terms: is a autosomal recessive disease; is a hereditary spastic paraplegia
Evidence codes: IAGP association of genotype and phenotype

Associated genes (1):
- PNPLA6 (patatin like domain 6, lysophospholipase): implicated, IAGP
